meniscus of knee
Mus musculus, Alliance of Genome Resources curated wild-type expression

Identifier: EMAPA:38005
Parent terms: part of knee joint primordium; part of knee joint
Child terms with annotated genes: medial meniscus of knee (1)
Aspect: anatomical structure

Genes expressed here (28):
- Acan (aggrecan): (TS24, RNA in situ) PMID:24108661; (TS25, RNA in situ) PMID:42248342; 2 more
- Cilp (cartilage intermediate layer protein, nucleotide pyrophosphohydrolase): (TS28, immunohistochemistry) PMID:21880736; (TS27, RNA in situ) PMID:21880736; 1 more
- Cilp2 (cartilage intermediate layer protein 2): (TS28, immunohistochemistry) PMID:21880736; (TS27, RNA in situ) PMID:21880736; 1 more
- Col1a1 (collagen, type I, alpha 1): (TS24, RT-PCR) PMID:24108661; (TS28, RT-PCR) PMID:24108661; 1 more
- Col22a1 (collagen, type XXII, alpha 1): (TS25, RNA in situ) PMID:42248342
- Col2a1 (collagen, type II, alpha 1): (TS25, RNA in situ) PMID:42248342; (TS24, RT-PCR) PMID:24108661; 1 more
- Dkk3 (dickkopf WNT signaling pathway inhibitor 3): (TS27, RNA in situ) PMID:28438606
- Dpt (dermatopontin): (TS24, RT-PCR) PMID:24108661; (TS24, RNA in situ) PMID:24108661; 1 more
- Egr1 (early growth response 1): (TS24, RT-PCR) PMID:24108661
- Hoxa11 (homeobox A11): (TS27, knock-in reporter) PMID:34010606; (TS28, knock-in reporter) PMID:34010606
- Igf1 (insulin-like growth factor 1): (TS28, RT-PCR) PMID:24108661; (TS24, RT-PCR) PMID:24108661; 1 more
- Igf1r (insulin-like growth factor I receptor): (TS28, RT-PCR) PMID:24108661; (TS24, RT-PCR) PMID:24108661
- Igfbp2 (insulin-like growth factor binding protein 2): (TS24, RT-PCR) PMID:24108661; (TS24, RNA in situ) PMID:24108661; 1 more
- Igfbp3 (insulin-like growth factor binding protein 3): (TS28, RT-PCR) PMID:24108661; (TS24, RT-PCR) PMID:24108661; 1 more
- Laptm5 (lysosomal-associated protein transmembrane 5): (TS24, RT-PCR) PMID:24108661
- Lox (lysyl oxidase): (TS24, RNA in situ) PMID:24108661; (TS24, RT-PCR) PMID:24108661; 1 more
- Nherf1 (NHERF family PDZ scaffold protein 1): (TS24, RT-PCR) PMID:24108661
- Ptn (pleiotrophin): (TS25, RNA in situ) PMID:42248342
- Rgs5 (regulator of G-protein signaling 5): (TS24, RT-PCR) PMID:24108661
- Rspo2 (R-spondin 2): (TS24, RNA in situ) PMID:22972626; (TS24, RT-PCR) PMID:24108661
- Selenop (selenoprotein P): (TS24, RT-PCR) PMID:24108661
- Sfrp2 (secreted frizzled-related protein 2): (TS24, RNA in situ) PMID:22972626
- Socs2 (suppressor of cytokine signaling 2): (TS24, RT-PCR) PMID:24108661
- Stc1 (stanniocalcin 1): (TS24, RT-PCR) PMID:24108661
- Tgfbi (transforming growth factor, beta induced): (TS24, RNA in situ) PMID:22972626
- Thbs2 (thrombospondin 2): (TS24, RT-PCR) PMID:24108661
- Tnc (tenascin C): (TS24, immunohistochemistry) PMID:22972626
- Tspan15 (tetraspanin 15): (TS25, RNA in situ) PMID:42248342
